Organism: Homo sapiens
Source: miEAA, miRTarBase mature

microRNAs (18):
hsa-miR-190a-3p, hsa-miR-660-3p, hsa-miR-4290, hsa-let-7b-5p, hsa-miR-4667-3p, hsa-miR-1250-3p, hsa-miR-6083, hsa-miR-760, hsa-miR-5011-5p, hsa-miR-892b, hsa-miR-587, hsa-miR-196a-5p, hsa-miR-4285, hsa-miR-1277-5p, hsa-miR-3924, hsa-miR-3119, hsa-miR-192-5p, hsa-miR-5008-5p

microRNA set: BCORL1
